Rana huanrensis: curated Gene Ontology annotations
Source: UniProt-GOA
Evidence codes: ISS sequence or structural similarity

defense response to Gram-negative bacterium (biological process, GO:0050829)
- Q06B79 (Brevinin-1CDYc): involved in, ISS

defense response to Gram-positive bacterium (biological process, GO:0050830)
- Q06B79: involved in, ISS

hemolysis in another organism (biological process, GO:0044179)
- Q06B79: involved in, ISS

extracellular region (cellular component, GO:0005576)
- Q06B79: located in, ISS
